GO term: somatotropin secreting cell differentiation
Species: Rattus norvegicus
Database: Gene Ontology annotations
Description: The process in which a relatively unspecialized cell acquires specialized structural and/or functional features of a somatotropin secreting cell. A somatotropin secreting cell is an acidophilic cell of the anterior pituitary that produces growth hormone, somatotropin.
Identifier: GO:0060126
Synonyms: growth hormone secreting cell differentiation; somatotrophin secreting cell differentiation
Parent terms: is a cell differentiation; part of adenohypophysis development
Child terms with annotated genes: somatotropin secreting cell development (2)
Aspect: biological process
Evidence codes: ISO sequence orthology

Genes annotated directly (3):
- Pou1f1 (POU class 1 homeobox 1): acts upstream of or within, ISO
- Wnt4 (Wnt family member 4): acts upstream of or within, ISO
- Prop1 (PROP paired-like homeobox 1): acts upstream of or within, ISO

Further genes annotated to more specific terms (1):
Ghrhr
